Congenital aplastic anemia
Homo sapiens, Enrichr library Rare Diseases AutoRIF ARCHS4 Predictions

Set type: genes associated with a disease
Resource: https://amp.pharm.mssm.edu/geneshot/

Genes (200):
ABCE1, AHCY, ALYREF, ANAPC1, ARHGAP11A, ASPM, ATAD2, AURKB, BIRC5, BLM, BRCA1, BRCA2, BUB1, BUB1B, CAD, CCNA2, CCNB1, CCNB2, CCNF, CCT3, CCT5, CCT6A, CCT7, CDC20, CDC25A,
CDC25C, CDC45, CDC6, CDCA2, CDCA5, CDCA7, CDCA8, CDK1, CDT1, CENPU, CHAF1A, CIP2A, CKAP2L, CLSPN, CNOT1, CSE1L, CTPS1, DARS2, DDX11, DDX21, DEK, DEPDC1, DHFR, DHX37, DHX9,
DIAPH3, DKC1, DNAJC9, DSCC1, DTL, E2F1, E2F8, ECT2, EIF3B, ESPL1, EXO1, FANCD2, FANCI, FBXO5, FEN1, FOXM1, G3BP1, GART, GINS1, GINS2, HASPIN, HEATR1, HJURP, HMGB2, HNRNPAB,
HNRNPF, HNRNPU, HSPD1, ILF3, INCENP, IQGAP3, KIF11, KIF14, KIF15, KIF20A, KIF20B, KIF22, KIF23, KIF2C, KIF4A, KIFC1, KNTC1, KPNB1, LIG1, LMNB1, LMNB2, MAD2L1, MASTL, MCM10, MCM2,
MCM3, MCM4, MCM5, MCM7, MELK, MKI67, MTHFD1, MYBBP1A, MYBL2, NCAPD2, NCAPD3, NCAPG, NCAPG2, NCAPH, NDC1, NEMP1, NOLC1, NOP14, NUF2, NUP153, NUP155, NUP188, NUP205, NUP210, NUSAP1,
ORC1, PA2G4, PAICS, PARP1, PCNA, PFAS, PKMYT1, PLK1, PLK4, POC1A, POLA1, POLA2, POLD1, POLE, POLQ, PRC1, PRKDC, PTBP1, RACGAP1, RAD18, RAD51AP1, RAD54L, RAN, RCC1, RCC2,
RFC3, RFC5, RFWD3, RP11-22B23.1, RRM1, RRM2, RRP1B, RUMY3, RUMY4, SAE1, SERBP1, SF3B3, SHCBP1, SKA3, SMC1A, SMC2, SMC4, SNRPB, SPAG5, SRSF1, SRSF2, SSRP1, STIL, SUPT16H, SYNCRIP,
TACC3, TCF19, TFDP1, TICRR, TIMELESS, TK1, TMPO, TOP2A, TOPBP1, TPX2, TRIM28, TRIP13, TSR1, TTF2, TTK, TYMS, UHRF1, UNG, VRK1, WDHD1, XPO1, XPO5, XRCC5, XRCC6, ZWINT
